Compound: PD230229
Species: Homo sapiens
Database: Probes & Drugs

Targets (6):
- KMT2A (lysine methyltransferase 2A): biochemical pActivity 4.65
- MEN1 (menin 1): biochemical pActivity 4.65
- KDM4E (lysine demethylase 4E): biochemical pActivity 4.45
- HPGD (15-hydroxyprostaglandin dehydrogenase): biochemical pActivity 4.55
- ALDH1A1 (aldehyde dehydrogenase 1 family member A1): biochemical pActivity 4.4
- MAPT (microtubule associated protein tau): biochemical pActivity 4.8
